# Hyperaldosteronism

Organism: Homo sapiens
Source: DisGeNET, all sources
Class: Disease or Syndrome

Score 0.3 or more (6):
CYP11B1 CACNA1D CYP11B2 CLCN2 ATP2B3 ATP1A1

Score 0.1 to 0.3 (22):
CRH, CYBB, DRD2, NR3C1, KCNJ5, SERPINA1, NR3C2, CYP17A1, KCNJ1, SLC12A1, BSND, CLCNKA, CLCNKB, CYP11A1, SLC26A3, KCNJ10, OCRL, REN, SCNN1A, SCNN1B, SCNN1G, TP53

Score below 0.1, mostly text-mined (56):
- POMC (proopiomelanocortin)
- AGT (angiotensinogen)
- HSD11B2 (hydroxysteroid 11-beta dehydrogenase 2)
- RNU1-4 (RNA, U1 small nuclear 4)
- KCNE1 (potassium voltage-gated channel subfamily E regulatory subunit 1)
- GRK2 (G protein-coupled receptor kinase 2)
- AGTR1 (angiotensin II receptor type 1)
- CRY1 (cryptochrome circadian regulator 1)
- NR5A1 (nuclear receptor subfamily 5 group A member 1)
- KCNK3 (potassium two pore domain channel subfamily K member 3)
- LCN2 (lipocalin 2)
- MEN1 (menin 1)
- S100A6 (S100 calcium binding protein A6)
- ADD1 (adducin 1)
- ADRB2 (adrenoceptor beta 2)
- ABCD1 (ATP binding cassette subfamily D member 1)
- ANGPT2 (angiopoietin 2)
- APC (APC regulator of Wnt signaling pathway)
- AR (androgen receptor)
- BDKRB2 (bradykinin receptor B2)
- VPS51 (VPS51 subunit of GARP complex)
- CETP (cholesteryl ester transfer protein)
- CRY2 (cryptochrome circadian regulator 2)
- EDN1 (endothelin 1)
- MTOR (mechanistic target of rapamycin kinase)
- G6PD (glucose-6-phosphate dehydrogenase)
- GIP (gastric inhibitory polypeptide)
- GNA12 (G protein subunit alpha 12)
- GRK5 (G protein-coupled receptor kinase 5)
- GSTA1 (glutathione S-transferase alpha 1)
- HSD3B1 (hydroxy-delta-5-steroid dehydrogenase, 3 beta- and steroid delta-isomerase 1)
- INSR (insulin receptor)
- MSR1 (macrophage scavenger receptor 1)
- SERPINE1 (serpin family E member 1)
- SLC26A4 (solute carrier family 26 member 4)
- PMS2 (PMS1 homolog 2, mismatch repair system component)
- PPARA (peroxisome proliferator activated receptor alpha)
- PRSS8 (serine protease 8)
- PTH (parathyroid hormone)
- SFRP2 (secreted frizzled related protein 2)
- SIAH1 (siah E3 ubiquitin protein ligase 1)
- SLC5A1 (solute carrier family 5 member 1)
- TGFB1 (transforming growth factor beta 1)
- PIAS1 (protein inhibitor of activated STAT 1)
- CACNA1H (calcium voltage-gated channel subunit alpha1 H)
- CLSTN3 (calsyntenin 3)
- SRA1 (steroid receptor RNA activator 1)
- APBB3 (amyloid beta precursor protein binding family B member 3)
- KCNK9 (potassium two pore domain channel subfamily K member 9)
- LGALS14 (galectin 14)
- RPTOR (regulatory associated protein of MTOR complex 1)
- RBAK (RB associated KRAB zinc finger)
- ARMC5 (armadillo repeat containing 5)
- PCSK9 (proprotein convertase subtilisin/kexin type 9)
- MIR203A (microRNA 203a)
- MIR21 (microRNA 21)

UMLS: C0020428
